Organism: Homo sapiens
Source: Probes & Drugs

Targets (4):
- DXS: biochemical pActivity 5.51
- LMNA (lamin A/C): biochemical pActivity 5.55
- THIB: biochemical pActivity 8.13
- THIT: biochemical pActivity 8.8

Compound: COCARBOXYLASE
